protein phosphatase inhibitor activity
Homo sapiens, miEAA, miRPathDB GO Molecular function mature

microRNAs (3):
hsa-miR-3144-5p, hsa-miR-5191, hsa-miR-6742-5p
